Gene set: DENDRITIC CELL BDCA1POS TONSIL
Species: Homo sapiens
Database: SignatureDB (Staudt laboratory)

Genes (4):
FCGR2C, MTSS1, TREML1, VCAN
